# Autosomal recessive primary microcephaly

Organism: Homo sapiens
Source: Orphanet rare diseases and associated genes

Autosomal recessive primary microcephaly (MCPH) is a rare genetically heterogeneous disorder of neurogenic brain development characterized by reduced head circumference at birth with no gross anomalies of brain architecture and variable degrees of intellectual impairment.

Associated genes (29):
- WARS1 (tryptophanyl-tRNA synthetase 1): disease-causing germline mutation(s), PMID:35790048
- NCAPD3 (non-SMC condensin II complex subunit D3): disease-causing germline mutation(s), PMID:27737959
- PHC1 (polyhomeotic homolog 1): disease-causing germline mutation(s)
- NUP37 (nucleoporin 37): disease-causing germline mutation(s), PMID:30179222
- ANKLE2 (ankyrin repeat and LEM domain containing 2): disease-causing germline mutation(s), PMID:25259927
- CEP135 (centrosomal protein 135): disease-causing germline mutation(s)
- CPAP (centrosome assembly and centriole elongation protein): disease-causing germline mutation(s)
- COPB2 (coat protein complex I subunit beta 2): disease-causing germline mutation(s), PMID:29036432
- MCM7 (minichromosome maintenance complex component 7): disease-causing germline mutation(s), PMID:34059554
- CEP152 (centrosomal protein 152): disease-causing germline mutation(s)
- KIF14 (kinesin family member 14): disease-causing germline mutation(s), PMID:28892560
- ASPM (assembly factor for spindle microtubules): disease-causing germline mutation(s)
- METTL5 (methyltransferase 5, N6-adenosine): disease-causing germline mutation(s), PMID:31564433
- TRAPPC14 (trafficking protein particle complex subunit 14): disease-causing germline mutation(s), PMID:30715179
- PYCR2 (pyrroline-5-carboxylate reductase 2): disease-causing germline mutation(s), PMID:27860360
- KNL1 (kinetochore scaffold 1): disease-causing germline mutation(s)
- SASS6 (SAS-6 centriolar assembly protein): disease-causing germline mutation(s), PMID:24951542
- MFSD2A (MFSD2 lysolipid transporter A, lysophospholipid): disease-causing germline mutation(s) (loss of function), PMID:26005865 PMID:26005868
- TAF13 (TATA-box binding protein associated factor 13): disease-causing germline mutation(s), PMID:28257693
- STIL (STIL centriolar assembly protein): disease-causing germline mutation(s)
- WDR62 (WD repeat domain 62): disease-causing germline mutation(s)
- CIT (citron rho-interacting serine/threonine kinase): disease-causing germline mutation(s), PMID:27453578
- MCPH1 (microcephalin 1): disease-causing germline mutation(s)
- TRAPPC10 (trafficking protein particle complex subunit 10): disease-causing germline mutation(s), PMID:35298461
- CDK5RAP2 (CDK5 regulatory subunit associated protein 2): disease-causing germline mutation(s)
- CENPE (centromere protein E): disease-causing germline mutation(s), PMID:24748105
- SARS1 (seryl-tRNA synthetase 1): disease-causing germline mutation(s), PMID:35790048
- CDK6 (cyclin dependent kinase 6): disease-causing germline mutation(s), PMID:23918663
- PDCD6IP (programmed cell death 6 interacting protein): disease-causing germline mutation(s), PMID:32286682

Identifier: ORPHA:2512
Parent terms: is a Isolated congenital microcephaly; is a Multiple congenital anomalies/dysmorphic syndrome-intellectual disability; is a Genetic multiple congenital anomalies/dysmorphic syndrome-intellectual disability; is a Rare genetic ophthalmic disorder with cortical involvement; is a Rare ophthalmic disorder with cortical involvement
